Organism: Homo sapiens
Source: miEAA, NPInter mature

microRNAs (13):
- hsa-miR-124-3p
- hsa-miR-1290
- hsa-miR-1976
- hsa-miR-19a-3p
- hsa-miR-19b-1-5p
- hsa-miR-342-3p
- hsa-miR-4264
- hsa-miR-506-3p
- hsa-miR-518a-3p
- hsa-miR-527
- hsa-miR-577
- hsa-miR-595
- hsa-miR-648

microRNA set: SYNPO2
